Organism: Homo sapiens
Source: Enrichr library Jensen DISEASES
Set type: genes associated with a disease
Resource: http://diseases.jensenlab.org/

Genes (13):
- OSBPL7 (oxysterol binding protein like 7)
- ROPN1L (rhophilin associated tail protein 1 like)
- SKI (SKI proto-oncogene)
- DMWD (DM1 locus, WD repeat containing)
- RHPN1 (rhophilin Rho GTPase binding protein 1)
- CTSF (cathepsin F)
- EPGN (epithelial mitogen)
- INTS9 (integrator complex subunit 9)
- ACTR3 (actin related protein 3)
- STRBP (spermatid perinuclear RNA binding protein)
- MT-CO1 (mitochondrially encoded cytochrome c oxidase I)
- TSPAN2 (tetraspanin 2)
- ROPN1 (rhophilin associated tail protein 1)

Gene list: Opisthorchiasis
